# regulation of cardiac muscle cell action potential involved in regulation of contraction (GO:0098909)

Organism: Rattus norvegicus
Source: miEAA, GO Annotations indirect mature

microRNAs (2):
- rno-miR-30c-5p
- rno-miR-1-3p
